GO term: deoxycytidine kinase activity
Species: Drosophila melanogaster
Database: Gene Ontology annotations
Description: Catalysis of the reaction: NTP + deoxycytidine = NDP + CMP.
Identifier: GO:0004137
Parent terms: is a deoxynucleoside kinase activity
Aspect: molecular function
Evidence codes: IBA biological aspect of ancestor; IDA direct assay

Genes annotated directly (1):
- dnk (deoxyribonucleoside kinase): enables, IDA PMID:34768989; IBA
